Structure: adepithelial cell of wing disc
Species: Drosophila melanogaster
Database: Alliance of Genome Resources curated wild-type expression
Description: Adepithelial cell associated with the wing imaginal disc. There are approximately 10 of these cells per wing disc at the end of embryogenesis; they proliferate throughout the larval stages to reach up to 2,500 cells by the late third instar larval stage. They give rise to the direct and indirect flight muscles of the adult (Gunage et al., 2014).
Identifier: FBbt:00003225
Synonyms: adepithelial cell of dorsal mesothoracic disc; adult flight muscle precursor cell
Parent terms: is a adepithelial cell; is a thoracic adult muscle precursor cell; part of larval mesothoracic segment
Child terms with annotated genes: indirect flight muscle precursor cell (4); direct flight muscle precursor cell (11)

Genes expressed here (12):
- E(spl)m6-BFM (Enhancer of split m6, Bearded family member): (third instar larval stage, RNA in situ) PMID:10903170
- pigs (pickled eggs): (third instar larval stage, in situ reporter) PMID:20150280
- Rbfox1 (RNA-binding Fox protein 1): (third instar larval stage, in situ reporter) PMID:20226779; (third instar larval stage, immunohistochemistry) PMID:20226779
- ct (cut): (third instar larval stage, immunohistochemistry) PMID:11740944
- vg (vestigial): (second instar larval stage, immunohistochemistry) PMID:11740944; (third instar larval stage, immunohistochemistry) PMID:12921740; 1 more
- mew (multiple edematous wings): (third instar larval stage, RNA in situ) PMID:8240969
- sty (sprouty): (third instar larval stage, in situ reporter) PMID:16815386
- rn (rotund): (prepupal stage P1, RNA in situ) PMID:2496007; (prepupal stage P2, RNA in situ) PMID:2496007
- zfh1 (Zn finger homeodomain 1): (third instar larval stage, in situ reporter) PMID:29629869; (third instar larval stage, immunohistochemistry) PMID:29629869
- sd (scalloped): (third instar larval stage, in situ reporter) PMID:12921740
- Scr (Sex combs reduced): (larval stage, RNA in situ) PMID:2450726
- bib (big brain): (third instar larval stage, immunohistochemistry) PMID:9367444

Further genes annotated to more specific terms (11):
Alk, Ama, Argk1, kirre, lms, mid, nkd, nop5, Nrt, Ten-a, wb
